Phenotype: abnormal notochord morphology
Species: Xenopus tropicalis
Database: Xenbase phenotype annotations
Description: Any unspecified morphological anomaly of the notochord, such as, for example, abnormal shape or colour.
Identifier: XPO:0102054
Synonyms: abnormal morphology of notochord

Genes whose perturbation gives this phenotype (1):
- chst5 (carbohydrate (N-acetylglucosamine 6-O) sulfotransferase 5): morpholino injection PMID:36998246
